# Immune_Inomata04_15genes_up

Organism: Homo sapiens
Source: GeneSigDB
Tissue: Immune
Study organism: Human
Platform: affy_U133A
Source paper: PMID 15860227, Table1a1

Table 1 Representative up-regulated transcripts in Cord Blood-derived mast cells in a study comparing the genes expressed in human mast cells (MCs) dervived from cord blood-derived cultured MCs, peripheral blood-derived cultured MCs and and differentiated adult-lung cultured MCs.

Genes (14):
TLR2, ADAMDEC1, FABP5P11, CITED2, CRABP1, MARCKS, PILRA, CEBPD, HLA-DRA, IL10RA, KRT1, SERPINA1, CD74, TIMP2
